microRNA set: Fbxl17
Species: Mus musculus
Database: miEAA, miRTarBase mature

microRNAs (35):
- mmu-miR-1195
- mmu-miR-145a-5p
- mmu-miR-1958
- mmu-miR-216b-5p
- mmu-miR-23a-3p
- mmu-miR-23b-3p
- mmu-miR-297b-3p
- mmu-miR-3089-5p
- mmu-miR-329-3p
- mmu-miR-342-3p
- mmu-miR-342-5p
- mmu-miR-362-3p
- mmu-miR-376c-3p
- mmu-miR-377-3p
- mmu-miR-448-3p
- mmu-miR-466a-3p
- mmu-miR-466d-3p
- mmu-miR-466d-5p
- mmu-miR-466e-3p
- mmu-miR-466f-3p
- mmu-miR-466i-3p
- mmu-miR-466i-5p
- mmu-miR-466k
- mmu-miR-466l-5p
- mmu-miR-466m-3p
- mmu-miR-466n-3p
- mmu-miR-466o-3p
- mmu-miR-467f
- mmu-miR-467g
- mmu-miR-5098
- mmu-miR-669f-3p
- mmu-miR-669i
- mmu-miR-669j
- mmu-miR-669m-3p
- mmu-miR-9-5p
